Organism: Homo sapiens
Source: Enrichr
Each entry lists genes associated with a disease.

## Recurrent seizures
Genes: IL1B, IL1RN, JRK, SLC1A1, ADK, NPY, DNM1, NFE2L2

## Recurrent sinopulmonary infections
Genes: CASP8, TNFRSF13B, STAT3, DOCK8, NBN, PIK3CD, NFKB1, ATP6V0A2

## Red blood cell disorder
Genes: PKM, HBG1, G6PD, PKLR, KLF1

## Red hair
Genes: OCA2, POMC, PCSK1, TYRP1, PRKAR1A, PDE4D, ZNF469

## Reduced factor XI activity
Genes: F11, MPI, PMM2, ALG6, MGAT2

## Reduced factor XIII activity
Genes: MAP2K1, F13A1, F13B, PTPN11, BRAF

## Reduced pancreatic beta cells
Genes: KCNJ11, ABCC8, STAT3, EIF2AK3, PDX1, INS, GCK

## Reduced systolic function
Genes: DES, PLN, TMPO, SGCD, SCN5A, LIMS2

## Reflex, Abnormal
Genes: CHRNB2, ATXN7, TTPA, PMP22, ABAT

## Reflex, Acoustic, Abnormal
Genes: CHRNB2, ATXN7, TTPA, PMP22, ABAT

## Reflex, Anal, Absent
Genes: CHRNB2, ATXN7, TTPA, PMP22, ABAT

## Reflex, Anal, Decreased
Genes: CHRNB2, ATXN7, TTPA, PMP22, ABAT

## Reflex, Ankle, Abnormal
Genes: CHRNB2, ATXN7, TTPA, PMP22, ABAT

## Reflex, Ankle, Decreased
Genes: CHRNB2, ATXN7, TTPA, PMP22, ABAT

## Reflex, Biceps, Abnormal
Genes: CHRNB2, ATXN7, TTPA, PMP22, ABAT

## Reflex, Biceps, Absent
Genes: CHRNB2, ATXN7, TTPA, PMP22, ABAT

## Reflex, Biceps, Decreased
Genes: CHRNB2, ATXN7, TTPA, PMP22, ABAT

## Reflex, Corneal, Absent
Genes: CHRNB2, ATXN7, TTPA, PMP22, ABAT

## Reflex, Corneal, Decreased
Genes: CHRNB2, ATXN7, ELP1, TTPA, PMP22, ABAT

## Reflex, Gag, Absent
Genes: CHRNB2, ATXN7, TTPA, PMP22, ABAT

## Reflex, Gag, Decreased
Genes: CHRNB2, ATXN7, TTPA, PMP22, ABAT

## Reflex, Knee, Abnormal
Genes: CHRNB2, ATXN7, TTPA, PMP22, ABAT

## Reflex, Knee, Decreased
Genes: CHRNB2, ATXN7, TTPA, PMP22, ABAT

## Reflex, Moro, Asymmetric
Genes: CHRNB2, ATXN7, TTPA, PMP22, ABAT

## Reflex, Pendular
Genes: CHRNB2, ATXN7, TTPA, PMP22, ABAT

## Reflex, Triceps, Abnormal
Genes: CHRNB2, ATXN7, TTPA, PMP22, ABAT

## Reflex, Triceps, Absent
Genes: CHRNB2, ATXN7, TTPA, PMP22, ABAT

## Reflex, Triceps, Decreased
Genes: CHRNB2, ATXN7, TTPA, PMP22, ABAT

## Reflux nephropathy (disorder)
Genes: ACE, CSF2, SERPINE1, TNF, NOS2, PAX2, PTGS2

## Refractory Hodgkin Lymphoma
Genes: PTPN1, BCL2L11, TNFRSF8, MAPK1, EPHB2

## Refractory Thrombocytopenia
Genes: ACE, TPO, MGMT, PRB2, SATB1, THPO, IDH2, TP53

## Refractory cytopenia with multilineage dysplasia
Genes: FLT1, PRDX2, RARS1, CD14, ENG

## Refsum Disease
Genes: PHYH, CAT, ALB, PEX7, SCP2, PHYHIP

## Renal Osteodystrophy
Genes: GUCY2D, KL, IL6, RYR1, LOX, ACP5, FGF23

## Renal Tubular Acidosis, Type II
Genes: PC, RBFOX2, UQCC2, OCRL, SLC4A1, MRGPRF, ALDOB, SLC4A4

## Renal cancer metastatic
Genes: FRZB, CXCR4, HRAS, VEGFA, IL2

## Renal cortical microcysts
Genes: SKIC3, INVS, NEK8, PEX1, PEX2

## Renal corticomedullary cysts
Genes: CRB2, MUC1, TMEM67, XPNPEP3, NPHP1, NPHP3, NPHP4

## Renal cysts and diabetes syndrome
Genes: EYA1, HNF1A, HNF4A, HNF1B, PAX2

## Renal medullary carcinoma
Genes: SMARCB1, CCND1, MTTP, PTEN, ABL1, MTOR, ALK, VCL


Collection: DisGeNET
